# plasma membrane bounded cell projection organization (GO:0120036)

Organism: Homo sapiens
Source: miEAA, GO Annotations indirect mature

microRNAs (1):
hsa-miR-335-5p
